Niemann-Pick disease
Caenorhabditis elegans, Alliance of Genome Resources disease annotations

A sphingoliidosis characterized by the accumulation of the lipid sphingomyelin in lysosomes in cells.

Identifier: DOID:14504
Synonyms: lipoid histiocytosis; Niemann Pick diseases; sphingomyelinase deficiencies; sphingomyelinase deficiency; sphingomyelinase deficiency disease; sphingomyelin lipidosis
Parent terms: is a sphingolipidosis; is a non-Langerhans-cell histiocytosis
Child terms with annotated genes: Niemann-Pick disease type A (3); Niemann-Pick disease type B (3); Niemann-Pick disease type C1 (2); Niemann-Pick disease type C2 (1)
Evidence codes: IEA electronic annotation; IMP mutant phenotype

Associated genes (6):
- ncr-1 (NPC intracellular cholesterol transporter 1 homolog 1): implicated, IMP PMID:15509773; IMP (nr2022) PMID:10801441; IMP (nr2022) PMID:15509773; 1 more | implicated via orthology, IEA based on NCR1 (Sce), Npc1 (Mmu), Npc1a (Dme)
- heh-1 (Putative protein heh-1): implicated via orthology, IEA based on NPC2 (Hsa), Npc2 (Mmu), Npc2a (Dme)
- ncr-2 (NPC intracellular cholesterol transporter 1 homolog 2): implicated, IMP PMID:15509773; IMP (nr2023) PMID:10801441; IMP PMID:10801441 | implicated via orthology, IEA based on NCR1 (Sce), Npc1 (Mmu), Npc1a (Dme)
- asm-3 (Putative sphingomyelin phosphodiesterase asm-3;Sphingomyelin phosphodiesterase): implicated via orthology, IEA based on Smpd1 (Mmu); IEA based on SMPD1 (Hsa)
- asm-2 (Sphingomyelin phosphodiesterase 2): implicated via orthology, IEA based on Smpd1 (Mmu); IEA based on SMPD1 (Hsa)
- asm-1 (Sphingomyelin phosphodiesterase 1): implicated via orthology, IEA based on SMPD1 (Hsa); IEA based on Smpd1 (Mmu)
